Organism: Homo sapiens
Source: Enrichr library GO Molecular Function 2026
Set type: genes annotated to a Gene Ontology molecular function
Resource: http://www.geneontology.org/

Genes (10):
POGLUT2 GXYLT1 XXYLT1 POGLUT3 GXYLT2 RXYLT1 POGLUT1 LARGE1 UGT3A2 LARGE2

Gene set: UDP-xylosyltransferase Activity (GO:0035252)
